Organism: Mus musculus
Source: miEAA, GO Annotations indirect mature

microRNAs (1):
mmu-miR-297a-5p

microRNA set: uniplex complex (GO:1990246)
